Organism: Homo sapiens
Source: DisGeNET, all sources
Class: Disease or Syndrome

Score 0.3 or more (9):
CFTR, ENG, FCGR2A, SCNN1A, SCNN1B, SCNN1G, TGFB1, TNFRSF1A, DCTN4

Disease: Fibrocystic Disease of Pancreas
UMLS: C1527396
